Organism: Mus musculus
Source: Enrichr library MGI Mammalian Phenotype Level 4 2024
Set type: genes associated with a phenotype
Resource: http://www.informatics.jax.org/

Genes (25):
- Agtr2 (angiotensin II receptor, type 2)
- Cebpa (CCAAT/enhancer binding protein alpha)
- Cnot6l (CCR4-NOT transcription complex, subunit 6-like)
- E2f1 (E2F transcription factor 1)
- Ffar1 (free fatty acid receptor 1)
- Foxa1 (forkhead box A1)
- Gal (galanin and GMAP prepropeptide)
- Glp1r (glucagon-like peptide 1 receptor)
- Gpr142 (G protein-coupled receptor 142)
- Hsd11b1 (hydroxysteroid 11-beta dehydrogenase 1)
- Irs2 (insulin receptor substrate 2)
- Klb (klotho beta)
- Lepr (leptin receptor)
- Gck (glucokinase)
- Mgat4a (mannoside acetylglucosaminyltransferase 4, isoenzyme A)
- Pde10a (phosphodiesterase 10A)
- Pip4k2b (phosphatidylinositol-5-phosphate 4-kinase, type II, beta)
- Pnpla2 (patatin-like phospholipase domain containing 2)
- Ppara (peroxisome proliferator activated receptor alpha)
- Samd1 (sterile alpha motif domain containing 1)
- Scg5 (secretogranin V)
- Sorbs1 (sorbin and SH3 domain containing 1)
- Tlr2 (toll-like receptor 2)
- Trarg1 (trafficking regulator of GLUT4 (SLC2A4) 1)
- Txnip (thioredoxin interacting protein)

Gene set: Abnormal Circulating Insulin Level MP:0001560
